Compound: NU6140
Species: Homo sapiens
Database: Probes & Drugs

Targets (16):
- AURKA (aurora kinase A): inhibitor; biochemical pActivity 7.17; cellular pActivity 7.17
- AURKB (aurora kinase B): inhibitor; biochemical pActivity 7.46; cellular pActivity 7.46
- CDK5 (cyclin dependent kinase 5): inhibitor; biochemical pActivity 4.82
- CCND1 (cyclin D1): cellular pActivity 6.03
- CCNT1 (cyclin T1): cellular pActivity 5.29
- CDK7 (cyclin dependent kinase 7): inhibitor; biochemical pActivity 5.41
- CCNH (cyclin H): cellular pActivity 5.64
- CCNE1 (cyclin E1): cellular pActivity 5.96
- CDK5R1 (cyclin dependent kinase 5 regulatory subunit 1): cellular pActivity 5.06
- CDK9 (cyclin dependent kinase 9): cellular pActivity 5.29
- CDK1 (cyclin dependent kinase 1): inhibitor; biochemical pActivity 5.18
- EIF2AK2 (eukaryotic translation initiation factor 2 alpha kinase 2): inhibitor; biochemical pActivity 5.7
- CCNB1 (cyclin B1): cellular pActivity 5.24
- MNAT1 (MNAT1 component of CDK activating kinase): cellular pActivity 5.64
- CDK4 (cyclin dependent kinase 4): inhibitor; biochemical pActivity 5.26
- CDK2 (cyclin dependent kinase 2): inhibitor; biochemical pActivity 6.4
